Organism: Homo sapiens
Source: miEAA, NPInter mature

microRNAs (25):
hsa-miR-922, hsa-miR-30b-3p, hsa-miR-486-3p, hsa-miR-649, hsa-miR-342-3p, hsa-miR-3145-3p, hsa-miR-198, hsa-miR-490-3p, hsa-miR-23c, hsa-miR-16-1-3p, hsa-miR-3192-5p, hsa-miR-181b-3p, hsa-miR-145-3p, hsa-miR-32-3p, hsa-miR-548b-3p, hsa-miR-23b-3p, hsa-miR-153-3p, hsa-miR-130a-3p, hsa-miR-650, hsa-miR-20b-3p, hsa-miR-23a-3p, hsa-miR-4262, hsa-miR-3137, hsa-miR-1183, hsa-miR-187-3p

microRNA set: CCDC59
